Organism: Homo sapiens
Source: Harmonizome dataset Reactome Pathways 2024
Set type: pathway
Association: protein-pathway associations from curated pathways
Measurement: association by literature curation

Genes (80):
TUBA8, PRKAR1B, TUBB4A, PRKACG, TUBA4A, RASGRF1, LRRC7, SRC, RPS6KA2, PRKAA1, RPS6KA6, GRIN1, GRIA2, TUBB4B, HRAS, DLG2, KPNA2, PRKAG2, RPS6KA1, RPS6KA3, CREB1, KRAS, MAPT, TUBB1, TUBB8B,
MAPK1, CAMK1, GIT1, TUBB8, PRKACB, DLG1, CAMK2D, PRKACA, PRKX, TUBB2B, PRKAR1A, ARHGEF7, TUBA1C, TUBA1A, GRIN2D, NRGN, NRAS, TUBA1B, CAMKK1, RASGRF2, ADCY1, GRIN2C, CAMK2B, TUBB2A, TUBA3E,
PRKAG3, DLG3, PRKAA2, TUBA3C, ACTN2, PRKAG1, TUBAL3, CAMKK2, TUBB6, GRIN2A, CALM1, PRKAB2, TUBB3, PRKAB1, CAMK4, RAC1, CAMK2A, ADCY8, PRKAR2B, GRIA1, PRKAR2A, ERBB4, GRIN2B, NRG1, TUBA4B,
DLG4, PDPK1, CAMK2G, NEFL, MAPK3

Gene list: Post NMDA receptor activation events
Link: https://reactome.org/PathwayBrowser/#/R-HSA-438064
